Organism: Saccharomyces cerevisiae S288C
Source: Gene Ontology annotations
Aspect: biological process
Evidence codes: IBA biological aspect of ancestor; IGI genetic interaction; IMP mutant phenotype; IPI physical interaction; ISA sequence alignment

Genes annotated directly (12):
- ALY1 (Aly1p): involved in, IBA
- ALY2 (Aly2p): involved in, IMP (part of cellular response to L-arginine; has input PUT4) PMID:32800549; IBA; ISA PMID:18976803
- ART10 (Art10p): involved in, IBA
- ART5 (Art5p): involved in, IBA; ISA PMID:18976803
- BUL1 (ubiquitin-ubiquitin ligase BUL1): involved in, IGI with ROD1 (part of response to glucose; has input JEN1) PMID:29514933
- CSR2 (Csr2p): involved in, IBA; ISA PMID:18976803
- ECM21 (Ecm21p): involved in, IMP (part of cellular response to stress; has input LYP1) PMID:18976803; IPI with RSP5 PMID:18976803; IMP (part of cellular response to stress; has input THI7) PMID:31658248; IMP (part of cellular response to amino acid stimulus; has input THI7) PMID:31658248; 4 more
- LDB19 (Ldb19p): involved in, IMP (part of cellular response to stress; has input CAN1) PMID:18976803; IMP (part of cellular response to amino acid stimulus; has input MUP1) PMID:18976803; IMP (part of cellular response to amino acid stimulus; has input LYP1) PMID:18976803; IPI with RSP5 PMID:18976803; 2 more
- RIM8 (Rim8p): involved in, IMP (part of cellular response to amino acid stimulus; has input NRT1) PMID:31658248; IMP (part of cellular response to amino acid stimulus; has input THI72) PMID:31658248; IBA
- ROD1 (Rod1p): involved in, IMP (has input JEN1) PMID:22249293; IBA; ISA PMID:18976803
- ROG3 (Rog3p): involved in, IBA
- RSP5 (NEDD4 family E3 ubiquitin-protein ligase): acts upstream of or within, IMP PMID:32421152 | involved in, IMP PMID:17344478; IMP (has input THI72) PMID:31658248; IMP (part of cellular response to stress; has input THI7) PMID:31658248; IMP (part of cellular response to amino acid stimulus; has input THI7) PMID:31658248; 2 more

GO term: ubiquitin-dependent endocytosis
Endocytosis of a protein that requires the substrate to be modified by ubiquitination. Several plasma membrane proteins, including cell surface permeases and some receptors, are targeted for internalization by endocytosis, and are thereafter delivered to the vacuole or lysosome, where they are degraded.
Identifier: GO:0070086
Synonyms: ubiquitin-mediated endocytosis
Parent terms: is a endocytosis; is a protein transport; is a protein localization to organelle; is a establishment of protein localization to organelle
